Set: HOMATROPINE METHYLBROMIDE
Species: Homo sapiens
Database: Enrichr library DGIdb Drug Targets 2024
Set type: protein targets of a drug or compound
Resource: https://dgidb.org/

Genes (9):
CHRM2, CYP2C9, CYP2C19, CYP1A2, CHRM1, CYP3A4, CHRM4, CHRM3, CHRM5
